Organism: Schizosaccharomyces pombe
Source: PomBase single-locus phenotype annotations

Genes whose perturbation gives this phenotype (2):
- naa10 (NatA N-acetyltransferase complex catalytic subunit Naa10): naa10-Y139A (amino_acid_mutation, Not assayed or wild type, Enzyme assay data) PMID:23912279; naa10-E24A (amino_acid_mutation, Not assayed or wild type, Enzyme assay data) PMID:23912279
- naa30 (NatC N-acetyltransferase complex catalytic subunit Naa30): naa30-Y121A (amino_acid_mutation, Not assayed or wild type, Enzyme assay data) PMID:34019809

Phenotype: abolished peptide-serine-N-acetyltransferase activity
A molecular function phenotype in which peptide-serine-N-acetyltransferase activity is absent.
Identifier: FYPO:0002666
Synonyms: peptide-serine-N-acetyltransferase activity abolished
Parent terms: is a abolished catalytic activity; is a abnormal peptide-serine-N-acetyltransferase activity
